GO term: positive regulation of platelet-derived growth factor receptor-beta signaling pathway
Species: Danio rerio
Database: Gene Ontology annotations
Description: Any process that activates or increases the frequency, rate or extent of platelet-derived growth factor receptor-beta signaling pathway.
Identifier: GO:2000588
Synonyms: positive regulation of betaPDGF receptor signaling pathway; positive regulation of PDGF receptor-beta signaling pathway; positive regulation of PDGFR-beta signaling pathway; positive regulation of platelet-derived growth factor receptor-beta signalling pathway
Parent terms: is a positive regulation of platelet-derived growth factor receptor signaling pathway; is a regulation of platelet-derived growth factor receptor-beta signaling pathway
Regulates: positively regulates platelet-derived growth factor receptor-beta signaling pathway
Aspect: biological process
Evidence codes: IBA biological aspect of ancestor

Genes annotated directly (2):
- hip1 (huntingtin interacting protein 1): involved in, IBA
- hip1rb (huntingtin interacting protein 1 related b): involved in, IBA
